regulation of digestive system process (GO:0044058)
Drosophila melanogaster, FlyEnrichr library GO Biological Process GeneRIF

Set type: genes linked to the term through PubMed papers that mention both

Genes (9):
ey, fkh, Ir25a, Ir60b, Ir76b, Myc, shep, mTor, trpl
